Gene list: SRSF7
Species: Homo sapiens
Database: Enrichr library huMAP
Set type: proteins that physically interact with the named protein or belong to its complex
Resource: http://proteincomplexes.org/

Genes (11):
- SRSF11 (serine and arginine rich splicing factor 11)
- PRPF40A (pre-mRNA processing factor 40A)
- ACIN1 (apoptotic chromatin condensation inducer 1)
- DDX46 (DEAD-box helicase 46)
- SRSF6 (serine and arginine rich splicing factor 6)
- PRP4K (pre-mRNA processing factor kinase PRP4K)
- SRSF5 (serine and arginine rich splicing factor 5)
- SRSF4 (serine and arginine rich splicing factor 4)
- PRPF8 (pre-mRNA processing factor 8)
- CDC73 (cell division cycle 73)
- RBM39 (RNA binding motif protein 39)
